Organism: Caenorhabditis elegans
Source: WormEnrichr library Phenotypes WormBase 2018
Set type: genes associated with a phenotype

Genes (122):
- nlp-17 (Neuropeptide-Like Protein)
- flp-12 (FMRF-Like Peptide)
- acr-23 (Acetylcholine receptor monepantel-1;Betaine receptor acr-23)
- egas-2 (EGF-like domain-containing protein)
- C15C8.8 (uncharacterized protein)
- W07E11.1 (glutamate synthase (NADH))
- npr-11 (Putative neuropeptide Y receptor 11)
- acd-2 (DEgenerin Like)
- apb-1 (AP complex subunit beta)
- M01A10.7 (ncRNA)
- lov-1 (Location of vulva defective 1)
- tph-1 (Biopterin-dependent aromatic amino acid hydroxylase family profile domain-containing protein)
- nlp-20 (Neuropeptide-Like Protein)
- tom-1 (Lethal giant larvae homologue 2 domain-containing protein;V-SNARE coiled-coil homology domain-containing protein)
- egl-2 (Potassium voltage-gated channel protein eag)
- snf-4 (pseudo)
- lev-8 (AcetylCholine Receptor)
- ser-1 (G-protein coupled receptors family 1 profile domain-containing protein)
- trp-1 (Transient receptor ion channel domain-containing protein;Transient-receptor-potential-like protein)
- 21ur-14233 (ncRNA)
- egl-36 (Potassium voltage-gated channel protein egl-36)
- 21ur-13027 (ncRNA)
- del-4 (Amiloride-sensitive sodium channel)
- unc-105 (Degenerin-like protein unc-105)
- trpl-2 (Ion_trans domain-containing protein)
- snf-6 (Sodium-dependent acetylcholine transporter)
- egl-40
- bas-1 (Aromatic-L-amino-acid decarboxylase)
- nlp-18 (Neuropeptide-Like Protein)
- acr-18 (AcetylCholine Receptor)
- flp-3 (TPLGTMRF-amide)
- C02D4.9 (ncRNA)
- acr-9 (AcetylCholine Receptor)
- flp-16 (GQTFVRF-amide)
- unc-118
- C15C8.6 (Serpentine Receptor, class Z)
- flp-11 (SPLDEEDFAPESPLQ-amide)
- ser-5 (G-protein coupled receptors family 1 profile domain-containing protein)
- trpa-2 (Ion_trans domain-containing protein)
- lon-2 (LONg)
- sup-9 (Two pore potassium channel protein sup-9)
- acr-11 (AcetylCholine Receptor)
- dop-3 (Dopamine receptor 3)
- flp-10 (FMRF-Like Peptide)
- 21ur-11728 (ncRNA)
- npr-1 (Neuropeptide receptor npr-1)
- dnc-1 (Dynactin subunit 1;Dynein associated protein domain-containing protein)
- del-1 (Amiloride-sensitive sodium channel subunit alpha;Degenerin del-1)
- flp-17 (FMRF-Like Peptide)
- snf-11 (Transporter)
- ins-31 (INSulin related)
- flp-28 (FMRF-Like Peptide)
- acr-10 (AcetylCholine Receptor)
- octr-1 (G-protein coupled receptors family 1 profile domain-containing protein)
- ocr-3 (Ion transport domain-containing protein)
- ins-16 (INSulin related)
- ser-2 (G-protein coupled receptors family 1 profile domain-containing protein;Tyramine receptor Ser-2)
- trp-2 (Transient receptor ion channel domain-containing protein)
- gpa-6 (Guanine nucleotide-binding protein alpha-6 subunit)
- snf-2 (Transporter)
- ocrl-1 (Rho-GAP domain-containing protein)
- ins-15 (INSulin related)
- npr-4 (G-protein coupled receptors family 1 profile domain-containing protein)
- gpa-2 (Guanine nucleotide-binding protein alpha-2 subunit)
- npr-3 (Neuropeptide receptor 3)
- snf-7 (Transporter)
- cat-4 (GTP cyclohydrolase 1)
- npr-5 (G-protein coupled receptors family 1 profile domain-containing protein)
- ets-10 (ETS class transcription factor)
- dat-1 (Sodium-dependent dopamine transporter)
- gpa-13 (Guanine nucleotide-binding protein alpha-13 subunit)
- snf-9 (Sodium-dependent nutrient amino acid transporter 1)
- gpa-5 (Guanine nucleotide-binding protein alpha-5 subunit)
- syg-1 (Ig-like domain-containing protein;Synaptogenesis protein syg-1)
- unc-29 (Acetylcholine receptor subunit beta-type unc-29)
- acr-6 (AcetylCholine Receptor)
- osm-9 (Ion transport domain-containing protein)
- T19A6.1 (PQ-loop repeat-containing protein 1)
- gpa-14 (Guanine nucleotide-binding protein alpha-14 subunit)
- ser-7 (G-protein coupled receptors family 1 profile domain-containing protein)
- egl-44 (TEA domain-containing protein;Transcription enhancer factor-like protein egl-44)
- snf-10 (Transporter)
- pmk-1 (Mitogen-activated protein kinase pmk-1)
- flp-21 (GLGPRPLRF-amide)
- ser-4 (G-protein coupled receptors family 1 profile domain-containing protein)
- del-9 (DEgenerin Like)
- ZK1010.t1 (tRNA-Ser)
- gpa-15 (Guanine nucleotide-binding protein alpha-15 subunit)
- tdc-1 (Tyrosine decarboxylase)
- gpa-11 (Guanine nucleotide-binding protein alpha-11 subunit)
- tyra-3 (G-protein coupled receptors family 1 profile domain-containing protein)
- nlp-14 (Neuropeptide-Like Protein)
- egas-3 (EGF-like domain-containing protein)
- nlp-15 (Neuropeptide-Like Protein)
- acr-2 (Acetylcholine receptor subunit beta-type acr-2)
- flp-6 (QQDSEVEREMM)
- flp-25 (FMRF-Like Peptide)
- asic-2 (Degenerin-like protein asic-2)
- acr-3 (Acetylcholine receptor subunit beta-type acr-3)
- npr-2 (G-protein coupled receptors family 1 profile domain-containing protein)
- basl-1 (Aromatic-L-amino-acid decarboxylase)
- del-7 (Acid-sensing ion channel 1-like)
- gpa-3 (Guanine nucleotide-binding protein alpha-3 subunit)
- flp-33 (FMRF-Like Peptide)
- gpa-12 (Guanine nucleotide-binding protein alpha-12 subunit)
- ocr-4 (Ion transport domain-containing protein)
- egl-9 (Hypoxia-inducible factor prolyl hydroxylase)
- gpa-7 (Guanine nucleotide-binding protein alpha-7 subunit)
- mod-1 (Serotonin-gated chloride channel mod-1)
- ZK1290.18 (ncRNA)
- gpa-4 (Guanine nucleotide-binding protein alpha-4 subunit)
- acr-21 (AcetylCholine Receptor)
- gpa-17 (G Protein, Alpha subunit)
- trp-4 (Ion transport domain-containing protein)
- flp-19 (WANQVRF-amide)
- acr-15 (Acetylcholine receptor subunit alpha-type acr-15)
- nlp-12 (Neuropeptide-Like Protein)
- K11G12.9 (ncRNA)
- eat-16 (RGS domain-containing protein;Regulator of G-protein signaling 7)
- E02H1.1 (putative dimethyladenosine transferase)
- gpa-16 (Guanine nucleotide-binding protein alpha-16 subunit)
- egl-21 (Carboxypeptidase E)

Gene set: forward point velocity increased WBPhenotype:0002322
